Organism: Homo sapiens
Source: GenCC gene-disease validity submissions

Genes (1):
- BBS12 (Bardet-Biedl syndrome 12): definitive (autosomal recessive, ClinGen) PMID:17160889 PMID:20080638

Disease: BBS12-related ciliopathy
Identifier: MONDO:1040045
